Disease: Primary erythromelalgia
Species: Homo sapiens
Database: Orphanet rare diseases and associated genes
Description: Primary erythermalgia is characterized by intermittent attacks of red, warm, painful burning extremities. It spontaneously arises during early childhood and adolescence in the absence of any detectable underlying disorder.
Identifier: ORPHA:90026
Parent terms: is a Autosomal dominant hereditary sensory and autonomic neuropathy

Associated genes (3):
- SCN10A (sodium voltage-gated channel alpha subunit 10): candidate gene tested, (not yet assessed)
- SCN11A (sodium voltage-gated channel alpha subunit 11): candidate gene tested, (not yet assessed)
- SCN9A (sodium voltage-gated channel alpha subunit 9): disease-causing germline mutation(s) (gain of function), PMID:15958509
